microRNA set: AC104654.2
Species: Homo sapiens
Database: miEAA, NPInter mature

microRNAs (1):
hsa-miR-106a-3p
